# Tissue resident memory T(TRM) cell, Bone marrow

Organism: Homo sapiens
Source: CellMarker 2.0
Tissue: Bone marrow
Condition: normal

Marker genes (2):
- ITGAE (integrin subunit alpha E): reported as CD103; experiment (PMID 32059780)
- CD69 (CD69 molecule): experiment (PMID 32059780)

Papers: Tissue Determinants of Human NK Cell Development, Function, and Residence. Cell 2020 (PMID 32059780)
